# BIOCARTA_TOB1_PATHWAY

Organism: Homo sapiens
Source: MSigDB C2, Enrichment Map gene sets

Genes (14):
CD3G TGFBR1 IL2 IL4 TOB1 IFNG CD3E IL2RA CD3D SMAD4 TGFBR3 TOB2 TGFB1 TGFBR2
